lipopolysaccharide binding
Mus musculus, Gene Ontology annotations

Binding to a lipopolysaccharide.

Identifier: GO:0001530
Synonyms: LPS binding
Parent terms: is a lipid binding; is a carbohydrate derivative binding
Aspect: molecular function
Evidence codes: IBA biological aspect of ancestor; IDA direct assay; IEA electronic annotation; IMP mutant phenotype; ISO sequence orthology; ISS sequence or structural similarity

Genes annotated directly (24):
- Adgrb1 (adhesion G protein-coupled receptor B1): enables, IDA PMID:21245295
- Bpi (bactericidal permeablility increasing protein): enables, IBA; ISO
- Bpifa2 (BPI fold containing family A, member 2): enables, IBA; ISO
- Camp (cathelicidin antimicrobial peptide): enables, IBA
- Casp4 (caspase 4, apoptosis-related cysteine peptidase): enables, IDA PMID:25119034; IDA PMID:37001519; ISO
- Cd14 (CD14 antigen): enables, ISO; IBA; IEA
- Cd6 (CD6 antigen): enables, ISS; IEA; ISO
- Defb42 (defensin beta 42): enables, IBA; IEA; ISO
- Gbp2b (guanylate binding protein 2b): enables, ISS; ISO
- Hspd1 (heat shock protein 1 (chaperonin)): enables, IDA PMID:17164250; IEA; ISO
- Lbp (lipopolysaccharide binding protein): enables, IDA PMID:11079463; ISO; IBA; IEA
- Ly96 (lymphocyte antigen 96): enables, IEA
- Ninj1 (ninjurin 1): enables, IDA PMID:26677008; ISO
- Nlrp6 (NLR family, pyrin domain containing 6): enables, ISS; IEA; ISO
- Nr4a1 (nuclear receptor subfamily 4, group A, member 1): enables, IDA PMID:37001519
- P2rx7 (purinergic receptor P2X, ligand-gated ion channel, 7): enables, IDA PMID:11489964
- Psma1 (proteasome subunit alpha 1): enables, IDA PMID:12874245
- Psmb4 (proteasome (prosome, macropain) subunit, beta type 4): enables, IDA PMID:12874245
- Ptafr (platelet-activating factor receptor): enables, IMP PMID:9013981
- Spon2 (spondin 2, extracellular matrix protein): enables, IDA PMID:14691481
- Tlr4 (toll-like receptor 4): enables, IBA; ISO; IEA
- Trem2 (triggering receptor expressed on myeloid cells 2): enables, IDA PMID:12847223; IDA PMID:19079182
- Tril (TLR4 interactor with leucine-rich repeats): enables, IBA; IEA; ISO
- Zranb2 (zinc finger, RAN-binding domain containing 2): enables, IBA

Genes annotated directly: enables, ISO (18):
Ear14, Gbp2, Tlr2, Defb19, Sftpd, Ear3, Ear4, Ear1, Defb15, Ear2, Rnase2a, Ear10, Rnase2b, Defb21, Ear6, H2bc21, Defb34, Dmbt1

Genes annotated directly: enables, IEA; ISO (6):
- Hmgb1 (high mobility group box 1)
- Ltf (lactotransferrin)
- Selp (selectin, platelet)
- Drosha (drosha, ribonuclease type III)
- F2 (coagulation factor II)
- Scarb1 (scavenger receptor class B, member 1)

Shown not to apply (1):
- Trem3 (triggering receptor expressed on myeloid cells 3): enables, IDA PMID:12847223
